Gene set: PMC9746818-jciinsight-7-152886-s077.pdf-17-ENSG00000221869 CEBPD
Species: Homo sapiens
Database: Enrichr library Rummagene transcription factors
Study: PMC9746818
Set type: gene sets mined from supplementary tables of open-access papers
Resource: https://rummagene.com/

Genes (39):
PIK3R5, ATF4, GPX3, RNF11, SAMD8, JUN, ETV3, NFAT5, NFKBIA, RAB20, BHLHE40, TOM1, DUSP1, BAK1, FOXO3, CXCR4, PCGF5, TRIB1, PSMD12, WTAP, NR1H2, HOXA5, CYTIP, PPP1R15A, RGCC,
NR1D2, CHST2, MAP4K3, NLRP3, PMAIP1, CDKN1A, SNX9, TNFSF9, IL1B, EIF1B, TAMALIN, RIT1, PIM3, BID
